chiasma assembly
Xenopus tropicalis, Gene Ontology annotations

The cell cycle process in which a connection between chromatids assembles, indicating where an exchange of homologous segments has taken place by the crossing-over of non-sister chromatids.

Identifier: GO:0051026
Parent terms: is a cellular component assembly; is a meiotic cell cycle process; part of homologous chromosome pairing at meiosis; part of reciprocal meiotic recombination
Aspect: biological process
Evidence codes: IBA biological aspect of ancestor

Genes annotated directly (2):
- msh5 (mutS homolog 5): involved in, IBA
- sycp1 (synaptonemal complex protein 1): involved in, IBA
